L-serine transmembrane import into vacuole
Candida albicans SC5314, Gene Ontology annotations

The directed movement of L-serine into the vacuole across the vacuolar membrane.

Identifier: GO:0090516
Parent terms: is a L-serine transport; is a neutral amino acid transmembrane import into vacuole; is a L-alpha-amino acid transmembrane transport
Aspect: biological process
Evidence codes: IEA electronic annotation

Genes annotated directly (1):
- CAALFM_C604110WA (aspartate/glutamate transporter): acts upstream of or within, IEA
